Organism: Homo sapiens
Source: ChEA3 tissue library, breast
Content: genes co-expressed with the factor in samples of this tissue

Co-expressed genes (300):
ZNF568, RP11-169L17.3, PDE12, SLC14A2, CC2D2A, NMNAT1, ZNF850, DNAJC24, LRRC57, ZNF8, NPHP1, ZKSCAN3, ZNF321P, ZNF674, RP11-570L14.1, ZNF225, CYB5R5, DPY19L2P2, CA5A, ZNF716, ACBD7, VENTX, OLAH, RP11-308D16.2, RP11-111M22.2,
FAM153B, ABRAXAS1, CACNB4, CNBD2, VWA5B1, ZNF90P3, HYAL4, CRYBB2P1, AGBL4, COX18, ATP6V0A2, RP11-231P20.2, SLC26A8, PDE10A, LCTL, OLA1P3, LYRM7, SEC14L6, HYKK, MTO1, ZNF283, CREG2, LRP2BP, ST8SIA5, CACNG8,
SMIM31, KIR3DX1, PPP1R36, GALR1, ZNF483, RP11-307A17.2, CFAP92, CIBAR1P2, IDO2, AC008072.1, KCTD19, ZNF826P, CFAP20DC, AC110926.4, CHST6, ZNF583, GTF2IP7, PNLIPRP1, ODAPH, WDR31, C4BPB, FBXO24, NPAP1P3, AP006285.1, AP006285.2,
ATP1A4, MED9, DHODH, ZNF670-ZNF695, TVP23C, MC2R, SCN3B, ALG9, DNAL1, PAPOLG, INO80C, MRPL42, RP11-2I17.1, DNAH9, ZNF567, PLCXD1, FBXO48, SLC19A4P, ZNF891, ZNF713, DACT3, ZNF347, BNIP3P28, RP11-10O17.1, ZNF445,
NOS2P3, RP11-77H9.1, FHAD1, MCF2L2, ZNF431, ZNF345, RILPL2, NME6, GOLGA6L22, NPFFR1, DAND5, CCDC125, RP11-74M13.4, ZNF549, CATSPER2, SAG, ZNF844, TMEM130, GOLGA8K, PRDM5, ALG11, NOS1, RP11-339B9.1, NLRP8, CYB5R4,
EFCAB12, HTR5A, ZNF383, EFCAB11, MED17, SLC24A4, TCF21, TMEM266, GADL1, KCNE1, OR7D2, MRPS17P1, FCAR, TOGARAM2, ICA1L, XPNPEP3, RP11-586D19.1, ZNF554, WDR17, CTD-2192J16.17, MORN3, SMG1P7, ZNF774, FAM221A, SLC28A2,
NUBPL, AC016712.1, ZNF559, STK33, TCF23, SLC4A5, RSPH10B2, IZUMO1, AKAP6, KLRD1, AL023806.1, PATE4, SLC36A2, POFUT3, ZNF556, TCEANC2, DNAI4, ZNF766, SCAI, LYRM4, TMEM236, EYS, IGHVII-20-3, AL590235.1, RP11-15G8.1,
CFAP221, DRAXIN, HAP1, KCNJ5, DET1, UNC80, TNNI1, PPP5D1P, RP11-455G16.1, TTC34, CDH8, RP11-58E21.1, TMEM67, FAM135B, AFG1L, HSD17B2, ZNF793, CRX, FGF13, PKD1L2, KSR2, ZNF470, LINC03042, ARHGAP22, ZFP14,
LMNTD1, MTCO1P25, CCL16, SBF2, C2orf81, RP11-124D2.7, SLC6A20, RP11-209M4.1, ZBTB8B, ZNF665, GYG2P1, ZNF19, ASTN1, RP1-217P22.2, NANOG, ZNF846, TBC1D3B, PCDHA4, AC156455.2, ATCAY, SLC47A1, FBXW10, PCDHGA6, TRIM6, TCERG1L,
CNR2, TMEM120B, CHRNA7, SNX29P2, ZNF506, TMC2, CFAP97D1, ZNF765, DCDC1, ONECUT3, TPH2, SLC25A16, TMEM116, ZNF791, BCO2, GSG1, CT476828.21, CT476828.5, PABIR3, CCDC30, RPS6KA5, WTIP, UEVLD, KRT17P4, MYOM3,
ZNF772, AP005901.1, GPALPP1, ASB11, SYN3, RP11-44F14.1, MIR9-1HG, INMT-MINDY4, VSIG1, INSL6, MMS22L, CMSS1, MYLK3, OR7E94P, BTN2A3P, ZNF829, NAV3, AP3B2, AC008132.13, MITD1, ADCY2, GEMIN6, RNF125, HOATZ, SLC7A14,
PPIP5K2, AFG2A, MSANTD1, ZFPM2, MAGEB10, NOX5, RSPH10B, MTFMT, MPLKIP, CHP2, CNKSR3, AC063976.7, E2F3P2, ANXA13, FBXL2, PDP2, WDR93, RDH16, ZFP82, HERC4, ZNF69, CTCFL, C5AR2, ANKRD44, MEIOC

Transcription factor: ZNF221 (zinc finger protein 221)
